Organism: Mus musculus
Source: miEAA, miRTarBase mature

microRNAs (5):
mmu-miR-132-3p mmu-miR-204-5p mmu-miR-212-3p mmu-miR-21a-5p mmu-miR-320-3p

microRNA set: Mmp9
